negative regulation of type I interferon-mediated signaling pathway
Rattus norvegicus, Gene Ontology annotations

Any process that decreases the rate, frequency or extent of a type I interferon-mediated signaling pathway.

Identifier: GO:0060339
Synonyms: negative regulation of type I interferon-mediated signalling pathway
Parent terms: is a negative regulation of cytokine-mediated signaling pathway; is a negative regulation of innate immune response; is a regulation of type I interferon-mediated signaling pathway
Regulates: negatively regulates type I interferon-mediated signaling pathway
Aspect: biological process
Evidence codes: IEA electronic annotation; ISO sequence orthology; ISS sequence or structural similarity

Genes annotated directly (3):
- Ptpn2 (protein tyrosine phosphatase, non-receptor type 2): involved in, ISS; ISO
- Adar (adenosine deaminase, RNA-specific): acts upstream of or within, ISO
- Trex1 (three prime repair exonuclease 1): acts upstream of or within, ISO

Genes annotated directly: involved in, IEA; ISO (12):
Dcst1 Eif4e2 Gigyf2 Isg15 Mettl3 Mul1 Nlrc5 Samhd1 Stat2 Ttll12 Ythdf2 Ythdf3

Genes annotated directly: involved in, ISO (8):
- Cactin (cactin, spliceosome C complex subunit)
- Cnot7 (CCR4-NOT transcription complex, subunit 7)
- Mir21 (microRNA 21)
- Mmp12 (matrix metallopeptidase 12)
- Oas1a (2'-5' oligoadenylate synthetase 1A)
- Oas3 (2'-5'-oligoadenylate synthetase 3)
- Smim30 (small integral membrane protein 30)
- Usp18 (ubiquitin specific peptidase 18)
